# LHX3 (LIM homeobox 3)

Organism: Homo sapiens
Source: ChEA3 tissue library, hematopoietic
Content: genes co-expressed with the factor in samples of this tissue

Co-expressed genes (300):
CILK1 WDR19 RP11-125F14.2 RP11-546B8.3 C1QL2 MRPS25 MYLKP1 MC1R PRODH2 SDAD1P1 ELMO2 PCLO ATP5PDP2 CRACR2A SPATA22 ZC3H12B AC108448.2 KPTN TXNP6 ZNF181 TTC19 FCF1P7 TBC1D13 SCCPDH PPIAP14
XRCC1 PIGHP1 ZCCHC8 MYOT ZRANB2 ZNF333 CTD-2010I16.1 TTC24 HSD17B13 FTOP1 C2orf68 RBM6 BLMH PCMT1 RP11-497H16.8 GPHRA RP11-22B23.2 CPA3 XYLT2 XRRA1 PRR13P2 ZNF729 C22orf39 RP11-448N11.2 PPIAP30
RP11-551L14.7 CPT1A RP11-1070B7.3 FAM149B1 FAM204BP SPDYE10 PHF20 AC004980.7 PPP1R12A PPIAP15 NAPEPLD RP13-401N8.3 TOX4 GTPBP4 LRRC37A11P ATP5PDP4 NAA15 GAPDHP74 TCERG1 RPL23AP59 RP11-167N4.4 HSPA9 SUMO1 TSNARE1 FAIM
AGFG1 PPIE ZNF506 NDUFS2 MERTK ADIPOR1 TSEN34 MAX BEND3P1 UBN1 IBTK UNC50 ADAMTS13 PFN1P1 ATXN7L1 TPD52 LEPROT CYP4F11 CTAGE11P SPOP MIPEP LACC1 TFDP2 COPS7A GSTA9P
MAP3K10 RAB40B ZNF37BP RIN1 PON2 SYPL1 HSPA9P1 RP11-331F4.4 ERP44 WDR4 CNIH3 NACA2 ASGR1 MUM1 SLC2A5 NAA35 GPR137 NALF1 CUL4A RP11-281O15.7 KBTBD4 RTL8A NOB1 RP11-434D12.1 ZNF320
CAMKMT EPC1 ISCA1 DDX51 CTNND1 AL596220.1 USP46 AK9 RCVRN PPP2R1B TMEM88 RB1 RPL21P41 CLK4 PSMD7 RP11-192H23.4 TRMT10C NSRP1 ZCCHC4 PEX7 KLHL34 SYT16 PARP3 CYRIB GABRA1
PHF3 PARP1 RP11-486M3.3 CTDP1 RP11-526A4.1 RABGGTA ZNF692 CTD-2514C3.1 SLC35F2 CCDC91 PARP9 STXBP3 SNX5 POLR3DP1 RPL34P26 SEMA3B PCDHGA10 TCF23 SOCS6 RP11-460E7.8 RP1-22N22.1 RP11-617J18.1 AFG3L2 HTR1F KDM1B
AC079776.6 GS1-410F4.5 OLAH OR7A19P PGP CRTAP TOPORS OR52B6 ZNF512 AC093698.1 WDR73 SLC25A45 TCAF1 ZNF354C AC068044.1 HOXA3 SCAPER MISO1 XRN1 ZNF124 RP1-303A1.1 LMLN RAD17 TSHZ2 NECTIN4
RPL23AP3 DHX40 REST TXNDC15 PNPT1 SNX18P8 RGS10 IWS1 SPAG11B HSH2D ASZ1 NUDT16L2P MEAF6 TBX6 RP11-796G6.1 DVL3 RPGR NCAPD2 ABCB6 CDK8 GRK3 BCAS1 RP11-507E23.1 GABPA C16orf95
RPL31P49 ZMAT1 MSH3 EMC8 UBE2R2 ANKRD55 BMS1P2 SIAH3 ALKBH4 AC083899.1 SPACA7 SNX31 RTCA STRA6 NIPAL1 CTC-326K19.6 CCDC124 SDS RXFP2 AC018865.11 SULT2A1 WNK2 PCDHGA8 NR6A1 SLC23A3
NOL3 MINDY1 DACH2 KRTAP9-6 ZNF462 PKP2 POLR2K CISD2 POLR1F CBX2 USP42 ENPP6 PARVG SPATA31C1 TPRX1 STK33P1 PTRH1 CACNA1B RP11-380G5.3 OR7E109P TTPAL EML1 SMTNL1 ZHX3 LMCD1
NIF3L1 DHDDS AC009950.1 BPNT1 RFC4 RBM3 MRPL21 PTAR1 CTD-3145H4.1 KDM3B D2HGDH RP11-1110J8.1 RFNG VPS35L SNX18P12 ASH1L RP11-526D8.7 SLC6A4 CCDC175 TRPC3 PPIAP29 ASRGL1 SAMD13 SLC39A11 DOCK9
